Streptococcus suis: curated Gene Ontology annotations
Source: UniProt-GOA
Evidence codes: IDA direct assay

glycolytic process (biological process, GO:0006096)
- eno (Enolase): involved in, IDA PMID:19848587
